Gene list: HMGA1
Species: Mus musculus
Database: Enrichr library JASPAR PWM Mouse 2025
Set type: genes with a predicted binding motif of a transcription factor near the promoter
Resource: https://jaspar.elixir.no/

Genes (2499):
A1bg, A1cf, A3galt2, Aadac, Aadacl2, Aadacl4, Aasdh, Aatf, Abca6, Abca8b, Abcb11, Abcb1b, Abhd12b, Abhd5, Abi2, Abi3bp, Ablim1, Acad9, Accsl, Acer3, Ccr9, Ackr4, Acot1, Acot4, Acot6,
Acot9, Acp3, ACSM2B, Acsm3, Acsm4, Actl6a, Actr10, Actr1b, Actr3b, Adam12, Adam18, Adam20, Adam21, Adam23, Adam30, Adamdec1, Adat2, Adat3, Adck1, Adck2, Adcyap1, Adgb, Adgra1, Adgrf5, Adgrg7,
Adgrl1, Adh7, Adhfe1, Adora3, Adra1a, Adsl, Aebp2, Afm, Aga, Agbl2, Agbl3, Agbl4, Ager, Agtpbp1, Agtr1a, Agtr2, Ahcyl2, Ahi1, Ahsp, Aicda, Aif1, Aifm2, Akap4, Akap6, Aknad1,
Akr1b10, Akr1c6, Akr1e1, Alas2, Alcam, Aldh1a1, Aldob, Alg1, Alkbh1, Alpk1, Alpk2, Alpk3, Alyref, Ambn, Amdhd1, Amelx, Ammecr1l, Ampd1, Ampd3, Amtn, Anapc7, Ang, Angptl1, Angptl3, Ank,
Ankar, Ankef1, Ankrd1, Ankrd37, Ankrd45, Ankrd49, Ankrd50, Anp32b, Anxa10, Anxa11, Anxa13, Aoc2, Aoc3, Ap4s1, Ap5m1, Apba3, Apeh, Aph1a, Apmap, Apobec1, Apod, Apoh, Apol7a, Apool, Aqp4,
Aqr, Arf4, Arhgap15, Arhgap18, Arhgap28, Arhgef12, Arhgef26, Arhgef3, Arhgef33, Arhgef6, Arhgef7, Arl14, ARL17B, Arl5b, Arl8b, Armcx1, Armcx4, Arpc1a, Arrdc3, Arrdc5, Art4, Asb12, Asb14, Asb17, Asb4,
Ascl3, Ascl4, Asdurf, Asgr1, Ash2l, Asl, Aspn, Aspscr1, Astn1, Asxl2, Atat1, Atg4c, Atic, Atoh7, Atp10d, Atp12a, Atp13a1, Atp5f1a, Atp5mc2, ATP5MGL, Atp6v0a2, Atp6v1e2, Atp6v1h, Atp8b4, Aurkaip1,
Aurkb, Aurkc, Auts2, Aven, Axin2, B3galt2, B3gat3, B3gnt5, B4galnt1, Baat, Bace1, Bag6, Bahcc1, Bank1, Baz2a, Bbs7, Bcap29, Bckdhb, Bcl11a, Bcl11b, Bcl2a1a, Bcl2l13, Bcl2l2, Bco1, Bex3,
Bex4, Bloc1s6, Bmp2, Bmp5, Bnip1, Bnip2, Bok, BOLA2B, Borcs7, Bpifb3, Bpnt1, Brcc3, Brd3, Brd8, Brinp3, Brk1, Brms1l, Brs3, Bspry, Btbd18, Btf3l4, Btg1, Btg4, BUB1B-PAK6, C1qtnf7,
C1ra, C3ar1, Ca1, Ca2, Cabin1, Cabp5, Cabs1, Cabyr, Cacna1d, Cacna1f, Cacnb2, Cadps2, Cald1, Calhm4, Calhm5, Camk4, Capn13, Capn7, Capns1, Capza1, Cpb2, Cpb1, Cask, Casp12, Casq2, Catip,
Catsperd, Catspere1, Cavin4, Cblif, Cbr1, Ccdc125, Ccdc126, Ccdc138, Ccdc148, Ccdc150, Ccdc169, Ccdc172, Ccdc178, Ccdc180, Ccdc181, Ccdc182, Ccdc195, Ccdc196, Ccdc201, Ccdc22, Ccdc3, Ccdc54, Ccdc61, Ccdc62, Ccdc70,
Ccdc8, Ccdc88a, Ccdc89, Ccdc90b, CCL21, CCL23, Ccl27a, Ccl28, Ccl7, Ccm2l, Ccn2, Ccnb1ip1, Ccnb3, Ccnc, Ccp110, Ccr1, Ccr5, Cct6a, Cd1d1, Cd200r1, Cd209a, Cd209b, Cd247, Cd300lf, Cd300lg,
Cd320, Cd5l, Cd69, Cd86, Cd99l2, Cdc14a, Cdc40, Cdc5l, Cdca7, Cdh10, Cdh12, Cdh18, Cdh19, Cdh9, Cdhr4, Cdk2ap2, Cdkl2, Cdon, Cdr2l, Celf1, Cenpi, Cenpu, Cep128, Cep78, Cercam,
Cers1, Cers2, Ces1g, CES2, CES3, Ces5a, Cfap210, Cfap276, Cfap299, Cfap44, Cfap58, Cfap97, CFC1B, Cfhr1, Cflar, Cfp, Chac2, Chaf1a, Champ1, Chchd7, Chd9, Chek2, Chfr, Chga, Chgb,
Chia1, Chmp1b, Chordc1, Chrnb3, Chtop, Chuk, Churc1, CHURC1-FNTB, Cimip1, Cisd1, Cklf, Ckmt2, Cks1b, Clcn3, Clcn7, Cldn20, CLDN34, Cldn7, Clec12a, Clec16a, Clec1a, Clec1b, Clec2d, CLEC4C, Clec4d,
Clec4g, Clic1, Clint1, Cln5, Clpb, Clta, Clvs1, Cmc4, Cmtr1, Cmtr2, Cnbd1, Cnga3, Cnih3, Cnnm1, Cnot7, Cnot9, Cnpy4, Cntf, Cntnap2, CNTNAP3C, Cntnap4, Cog5, Cog7, Col1a2, Col3a1,
Col8a1, Colec10, Colec12, Colgalt1, Commd3, Commd6, Cops2, Cops3, Cops5, Cops8, Coq3, Coq5, Coq6, Cox15, Cox16, Cox5a, Cox5b, Coxfa4, Cp, Cpa4, Cpa6, Cpeb4, Cplx4, Cpsf6, Cpxcr1,
Cracd, Crb1, Crcp, Creb3l4, Creg1, Crisp2, Crisp3, Crispld1, Crk, Crnkl1, Crtac1, Crybg3, Cryga, Cryl1, Csgalnact2, Csmd3, Csn1s1, Csnk1a1, Csnk1g3, Csnk2a2ip, Cspp1, Csrnp3, Csrp1, Cst3, CST9L,
Csta1, Cstf2t, CTAG1B, CTAGE9, Ctbs, Ctdsp2, Ctnna3, Ctnnb1, Ctnnbip1, Ctsa, Ctsf, Ctsk, Ctxnd1, Cubn, Cutc, Cwf19l2, Cwh43, Cxadr, Cxcl10, Cxcl13, Cxcl9, Cxcr5, Cyb5a, Cybb, Cyfip1,
Cylc1, Cylc2, Cyp2r1, CYP3A5, CYP4F12, CYP4F2, CYP4F22, Cyp7a1, Cyth3, D130043K22Rik, Daam1, Dab2, Dapk1, Dapp1, Daw1, Dbf4, Dbr1, Dbt, Dcaf11, Dcaf17, Dcp1a, Dcph1, Dcstamp, Dctn3, Dctn5,
Ddi1, Ddi2, Ddx1, Ddx10, Ddx11, Ddx18, Ddx27, Ddx4, Ddx59, Defa6, DEFB105B, DEFB113, DEFB132, DEFB135, DEFB4B, Degs1, Depdc1a, Depdc5, Deptor, Desi2, Dgke, Dhrs2, DHRS4L2, Dhrs9, Dhx29,
Dhx32, Dip2c, Dipk1c, Dis3l, Dlgap1, Dlgap5, Dlx3, Dlx6, Dmd, Dmrt2, Dmrt3, Dmtf1, Dmxl1, Dna2, Dnaaf10, Dnah12, Dnah3, DNAH7, Dnai2, Dnajb7, Dnajc10, Dnajc19, Dnajc27, Dnajc5, Dnajc5b,
Dnajc6, Dnal1, Dnm2, Dock8, Dok2, Dph5, Dppa4, Dram1, Drc2, Drgx, Dsc3, Dscam, Dsg1a, Dsg3, Dsg4, Dspp, Dthd1, Dtx2, Dus3l, Dus4l, Dusp19, Dusp28, Dut, Dym, Dync1i1,
Dync1i2, DYNLT1, DYNLT2, Dyrk1b, Dysf, Dzank1, Ear3, Ebi3, Eci2, Ecm2, Ect2l, Edem1, Eef1b2, Eef2k, Efcab10, Efcab11, Efcab3, Efcab5, Efcab6, Efcab7, Efcab9, Efemp2, Efhd1, Egfl7, Egr1,
Ehd3, Eid3, Eif1, Eif1ax, Eif1b, Eif2ak3, Eif3f, Eif3j1, Eif4a2, Eif4g1, Eif5b, Elane, Elovl5, Elp2, Elp6, Emc7, Emc9, Emd, Enam, Eno1, Enpp3, Enpp6, Ensa, Ep300, Epas1,
Epb41l2, Epc1, Epgn, Ephx2, Eppin, Eprs1, Eps15, Eps8, Eqtn, Ercc1, Ercc5, Ercc6l, Ermap, Ermard, Ern2, Esm1, Esr1, Eva1c, Evi2a, Evi2b, Evi5, Exoc1, F13a1, F13b, F9,
Fabp12, Fabp2, Fabp4, Fabp7, Fam107b, Fam110b, Fam111a, Fam133b, Fam135b, Fam13a, Fam151b, FAM156A, Fam161b, Fam167b, Fam170a, Fam171a1, Fam171b, Fam204a, Fam216a, Fam220a, FAM236B, Fam237a, Fam32a, Fam53c, FAM90A19,
Fam98b, FAM9B, Fancl, Fastkd1, Fat1, Faxc, Fbf1, Fbl, Fblim1, Fbln1, Fbln7, Fbxl4, Fbxo10, Fbxo16, Fbxo21, Fbxo34, Fbxo46, Fbxw10, Fbxw2, Fbxw20, Fbxw8, Fcer1a, Fcna, Fcrla, Fcrl1, Fcsk,
Fdcsp, Fdft1, Fdxacb1, Fer, Fer1l6, Fgf12, Fgf7, Fgfrl1, Fggy, Fgl1, Fgl2, Fign, Firrm, Fkbp9, Fktn, Flg2, Flot1, Flrt2, Fmn2, Fmo3, Fmo4, Fmr1nb, Fndc8, Foxc2, Foxj3,
Foxl1, Foxn3, FPGT-TNNI3K, Fpr1, Fpr2, Fsbp, Fstl5, Fth1, FTL, Fyb1, Fyn, Fyttd1, G6pc1, Gabra1, Gabrg1, Gabrr2, Gadd45gip1, Gal3st3, Gale, Galnt1, Galnt18, Galr2, Ganc, Gapdh, Gask1b,
Gba1, Gbe1, Gbgt1, Gbp2, Gbp4, Gbp6, Gca, Gcat, Gcc2, Gcg, Gcsam, Gdap1, Gemin2, Gemin6, Gfap, Gfm1, Gfral, Ggt5, Ghitm, Gimap4, Gimap6, Gimd1, Gin1, Ginm1, Gja1,
Gja5, Gjd4, Gje1, Glipr1l1, Glipr1l2, Glmn, Glmp, Glo1, Glod5, Glra3, Glrx, Glyat, Cycs, Gm14569, Gmnc, Gmps, Gnao1, Gnat1, Gnat3, Gng10, Gng11, Gng5, Gnl3, Gnptab, GOLGA8B,
Gp6, Gp9, Gpm6a, Gpn3, Gpr141, Gpr15lg, Gpr18, Gpr183, Gpr22, Gpr34, Gpr75, GPR75-ASB3, Gprc5d, Gprc6a, Gpx8, Grid2, Grid2ip, Grin2d, Gripap1, Grm5, Grxcr1, Gsdmc, Gspt2, Gsta5, Gstk1,
Gstm3, GTF2H2C, GTF2IRD2B, Gtf3c3, Gtpbp10, Gtsf1, GYPE, Gys2, Gzmb, H1f1, H1f2, H1f3, H2ab2, H2ac4, H2al3, H2bc13, H3-4, H4C15, Hand2, Hao1, Harbi1, Hat1, Haus1, Havcr1, HBA2,
HBE1, Hbq1a, Hc, Hcfc1r1, Hcfc2, Hcls1, Hdac4, Hdac9, Hdx, Heatr1, Hectd2, Hectd4, Heg1, Hells, Hemgn, Henmt1, Hepacam2, Heph, Hhla1, Hic2, Hivep1, HLA-DOB, Hmbs, Hmgb2, Hmgcll1,
Hmgxb4, Hnrnpc, Hoatz, Homer1, Hook1, Hormad2, Hoxb3, Hoxb5, Hoxb6, Hoxc11, Hoxc13, Hoxc6, Hoxd9, Hp1bp3, Hprt1, Hpse2, Hrh4, Hs3st1, Hsbp1l1, Hsd11b1, Hsd17b10, Hsd17b4, Hsd3b1, Hspa9, Hspe1,
Htatip2, Htr1a, Htr2b, Htr2c, Huwe1, Hyal4, Hydin, Hyou1, Iapp, Iars1, Icam4, Ice1, Ice2, Id4, Idh3a, Idi1, Ier3ip1, Ifi211, Ifi44l, Ifna7, Ifne, Ifng, Ift56, Ift70b, Igbp1,
IGFL4, Igfn1, Igip, Igsf11, Ikzf2, Ikzf3, Il10rb, Il11ra1, Il13ra2, Il15ra, Il17rd, Il17re, Il18r1, Il1rapl1, Il2, Il20rb, Il21, Il22, Il31ra, Il36rn, Il5, Il5ra, Ilf2, Immp2l, Immt,
Impact, Impdh2, Inmt, Inpp4a, INS, Ints5, Intu, Ip6k2, Ipo7, Ipp, Iqcf1, Iqcf6, Iqcj, Iqgap1, Irag2, Irak1bp1, Irak2, Irgm1, ISOC2, ISY1-RAB43, Itfg2, Itgb1, Itih6, Itln1, Itpkb,
Iws1, Jade1, Jam2, Kansl1, Katnal1, Kbtbd6, Kcnc3, Kcne2, Kcne4, Kcnh6, Kcnh7, Kcnj13, Kcnj8, Kcnrg, Kcnu1, Kcnv2, Kctd14, Kctd16, Kctd18, Kctd20, Kctd4, Kdelr2, Kdm1b, Kdm5d, Keap1,
Kera, KHDC1L, KHDC3L, Khdc4, KIAA1958, KIAA2012, Kif18a, Kif20a, Kif4-ps, Kif5c, Kifc1, Klf17, Klf18, Klhl15, Klhl24, Klhl4, Klhl41, Klhl6, Klk1, Klk13, Klk6, Klkb1, Klrb1, Klrc1, Klrk1,
Kng1, Knl1, Knstrn, Kpna7, Krr1, Krt222, Krt25, Krt26, Krt27, Krt28, Krt33a, Krt39, Krtap1-4, KRTAP10-11, KRTAP13-2, KRTAP13-3, Krtap4-1, KRTAP4-12, KRTAP4-3, KRTAP4-5, Kyat1, Kynu, L1td1, Lamb3, Lancl2,
Larp4, Larp7, Lars1, Lcor, Ldhal6b, Leo1, Letm1, Lgals8, Lgi1, Lgsn, Liat1, LILRB5, Lin7c, Lin9, Lipf, Liph, Lipi, Lipm, Lipt1, Llgl1, Lman1, Lmcd1, Lmln, Lmntd1, Lmod2,
Lnx1, LOC112694756, Loxl2, LPA, Lpin2, Lrfn5, Lrif1, Lrig3, Lrit3, Lrrc18, Lrrc19, Lrrc2, Lrrc28, LRRC37A2, Lrrc66, Lrrc69, Lrrc71, Lrrc8c, Lrrd1, Lrrn4cl, Lrrtm3, Lrrtm4, Lsg1, Lsm10, Lsm14a,
Lsm5, LTO1, Luc7l, Lum, Lurap1l, Luzp2, LY6S, Lypd3, Lypd8, Lyrm9, Lysmd4, Lztfl1, Lzts1, Macc1, Macrod2, Mael, Maf, Magea10, Mageb18, Mageb5, Mageb6-ps, Magel2, Magohb, Malsu1, Man1a2,
Map3k6, Map9, Mapk1ip1l, Marchf10, Marcol, Mat1a, Mavs, MBD3L5, Mbl2, Mbnl1, Mboat2, Mboat4, Mcm3ap, Mcmdc2, Mcoln1, Mcph1, Mcts1, Mdfic2, Mdh2, Mdn1, Mecr, Med12, Med16, Med27, Med30,
Med7, Mef2c, Meig1, Mepe, Metap2, Mettl15, Mettl18, Mettl22, METTL2B, Mfap1a, Mfap3l, Mff, Mfn1, Mga, Mgam2-ps, Mgat4c, Mgrn1, Mgst2, Micu1, Mid2, Mindy4b-ps, Mkln1, Mks1, Mlana, Mlh3,
Mllt10, Mmaa, Mmab, Mmadhc, Mmp12, Mmp13, Mmp19, Mmp27, Mmp9, Mmrn1, Mms22l, Mnat1, Mnt, Mocs1, Mocs2, MORC2, Morf4l1, Morf4l2, Mospd2, Mpc1l, Mpeg1, Mpg, Mphosph10, Mpo, Mppe1,
Mpz, Mpzl2, Mre11a, Mrgprx1, Mrnip, Mroh1, Mroh2a, Mrpl13, Mrpl30, Mrpl40, Mrpl41, Mrpl45, Mrpl54, Mrpl58, Mrpl9, Mrps10, Mrps31, Mrrf, Ms4a12, Ms4a13, Ms4a5, MS4A6A, Ms4a7, Msantd5, Msr1,
Mstn, Mtcl3, Mterf1a, Mtfr2, Mtg2, Mtif2, Mtln, Mtm1, Mtmr14, Mtmr2, Mtmr7, Mtnr1a, Mto1, Mtrex, Mtrf1, Mtx3, Muc15, Muc19, Mxi1, Mybbp1a, Mybpc1, Mycbpap, Myef2, Myh1, Myh10,
Myh15, Myh7b, Mylk3, Mylk4, Mynn, Myo18b, Myo3a, Myrfl, Myt1l, N4bp2l2, Naa15, Naa20, Naa25, Naa35, Naf1, Naif1, Nampt, Nanp, Nars1, Nars2, Nat8, Nbas, Nbdy, Ncapd2, Ndc1,
Ndc80, Ndfip2, Ndst4, Ndufa12, Ndufaf6, Ndufb11, Ndufs1, Neb, Necap1, Nek10, Nemp2, Neto1, Neu4, Neurod6, Nfu1, Ninl, Nipsnap3a, Nlgn1, Nlrp4e, Nlrp5, Nlrp9b, Nme5, Nms, Nmu, Nnmt,
Noc2l, Nol6, Nolc1, Nom1, Nop58, Nphs2, Nppc, Npr2, Nprl3, Npy1r, Nqo2, Nr1i3, Sf1, Nras, Nrdc, Nrg4, Nrip2, Nsmce2, Ntn4, Ntsr2, Nubp2, Nucks1, Nudt12, Nudt13, Nudt16l1,
Nudt19, Nufip2, Nup160, Nup210l, Nup35, Nup42, Nyap2, Oas1b, Oaz2, Oaz3, Odam, Ogfrl1, Ogn, Oit3, Olfm3, Olfm4, Olig3, Olr1, Oma1, Omd, Omg, Opalin, Opn5, Or10a2, Or10a3,
Or10a4, Or10ad1, OR10AG1, Or10d3, Or10g9, OR10H2, OR10H3, Or10p1, Or10q1, Or10s1, Or10v1, Or10w1, Or10x1, Or10z1, Or11h4, Or11h7, OR12D3, Or13a1, Or13c3, Or13d1, Or13g1, OR13H1, OR14A2, OR14C36, Or14j1,
OR1A2, Or1b1, Or1d2, OR1F1, Or1j1, Id3, Or1j4, Or1n1, Or1n2, Or1q1, Or1s2, OR2A1, Or2a12, Or2a14, OR2A2, OR2A4, Or2ag2, OR2AJ1, OR2AK2, OR2AP1, Or2d2, Or2f2, Or2h1, OR2J2, Or2k2,
Or2l13, OR2L8, Or2t1, OR2T5, Or2t6, OR2T7, OR2T8, Or2w1, Or2w3, Or2y1, Or4a15, OR4A16, Or4a47, Or4b1, Or4c11, Or4c12, Or4c15, OR4C16, Or4c3, OR4C45, OR4C46, OR4C5, OR4C6, Or4d10, Or4d11,
Or4d2, Or4d6, Or4f15, Or4f17, OR4F29, Or4k1, Or4k15, Or4k5, Or4l1, Or4n5, Or4p4, Or4q3, Or4s2, OR4X2, Or51a7, Or51b4, Or51b6, OR51C1, Or51d1, Or51e1, Or51e2, Or51f1, Or51f2, Or51g1, Or51i1,
Or51l1, Or51q1, Or51s1, OR51V1, Or52a5, Or52b2, Or52e2, Or52e4, OR52E6, Or52h1, Or52j3, Or52n2, Or52n4, Or52n5, Or52r1, Or56a3, Or56a4, Or56b1, Or56b2, OR56B4, OR5AC2, Or5al1, Or5an1, Or5ap2, Or5ar1,
Or5as1, Or5b12, OR5B2, Or5b21, Or5b3, OR5BS1, Or5c1, Or5d14, Or5d16, Or5d18, Or5d3, OR5F1, OR5H15, Or5i1, OR5J2, OR5K2, Or5k3, OR5K4, OR5L1, OR5M1, Or5m11, Or5m3, Or5m8, Or5m9, OR5P2,
OR5P3, OR5T2, OR5T3, Or5v1, OR5W2, Or6a2, Or6c1, Or6c2, Or6c3, Or6c6, Or6c65, Or6c68, Or6c70, Or6c74, Or6c75, Or6c76, Or6f1, Or6k2, Or6k3, Or6n1, Or6n2, Or6x1, OR7A17, OR7D4, OR7E24,
OR7G1, OR7G2, OR7G3, Or8a1, Or8b12, Or8b3, Or8b4, Or8b8, Or8d1, Or8d2, Or8d4, OR8G3, OR8G5, OR8H3, Or8i2, Or8j3, Or8k1, Or8k3, OR8K5, OR8U1, Or8u3, Or9a2, Or9a4, Or9g4, OR9G9,
OR9H1, Or9i1, Or9k2, Or9q1, Orai2, Orc3, Orc4, Orm2, Ormdl2, Osbpl11, Osgin2, Ostn, Otc, Otoa, Otogl, Otud6a, Otud7b, Oxa1l, Oxt, P2ry10, P2ry12, P2ry14, P4ha3, Pabpc1l, Pabpc6,
Palb2, Palld, Pappa, Pard3, Pard6g, Park7, Parm1, Parp2, Pbk, Pbrm1, Pcbp2, Pcdh20, Pcdha1, Pcdha2, Pcdha3, Pcdha4, Pcdha8, Pcdha9, Pcdhb12, Pcdhb13, Pcdhb14, Pcdhb15, Pcdhb16, Pcdhb2, Pcdhb3,
Pcdhb4, Pcdhb5, Pcdhb6, Pcdhb7, Pcdhb9, Pcdhga1, Pcdhga11, Pcdhga12, Pcdhga2, Pcdhga5, Pcdhga7, Pcdhgb7, Pcdhgc5, Pclaf, Pcmtd2, Pcolce2, Pdcl3, Pde5a, Pde7b, Pdgfrl, Pdhx, Pebp4, Pecr, Peds1, Peli1,
Peli2, Pepd, Pes1, Pfkfb2, Pfkm, PGAM4, Pgap1, Pgap6, Pgk1, Pgr, Phf11, Phf14, Phf20, Phf20l1, Phf8, Phgdh, Phospho2, Phtf1, Phyh, Phyhipl, Pi4k2b, Piga, Pigs, Pik3c2g, Pik3c3,
Pik3cg, Pim2, Pimreg, Pip4p2, Pja1, Pkhd1l1, Pla2g2d, Pla2g4c, Pla2g4e, Plaat3, Plac8l1, Plag1, Plau, Plcb4, Plcxd3, Plekha1, Plekha8, Plekhb2, Plekhg3, Plekhs1, Plod2, Plpp3, Plpp6, Plppr2, Plppr5,
Plrg1, Plscr1, Plscr4, Pm20d1, Pmch, Pmel, Pmepa1, Pmp2, Pnisr, Pnkd, Pnkp, Pnlip, Pnma8a, Pnpla8, Pnpt1, Poc1a, Poc5, Poglut2, Pole2, Polg2, Poln, Polr1a, Polr1d, Polr2c, Polr2d,
Polr3c, Polr3e, Popdc3, Pot1a, Potefam1, Pou2af2, Pou2f2, Pou3f4, Pou4f3, Pp2d1, PPAN-P2RY11, Ppargc1a, Ppbp, Ppfibp1, Pphln1, Ppid, Ppil4, Ppip5k2, Ppp1cb, Ppp1r13l, Ppp1r14b, Ppp1r16b, Ppp1r17, PPP1R2B, Ppp1r9a,
Ppp2r2b, Ppp3cc, Ppp4r3c1, Ppp4r4, Ppt1, Ppy, PRAMEF7, Prdx5, Prickle1, Prim2, Prkd3, Prl, Prlr, Prmt2, Prmt5, Prorp, Prpf39, Prpf4b, Prps1l1, Prr14, PRR23B, Prr27, Prr32, Prr9, Prss16,
Prss2, Prss23, Prss48, Prss55, Prtg, Prxl2c, Psen2, Pskh1, Psma7, Psma8, Psmb2, Psmb5, Psmc1, Psmc6, Psmd2, Psmd6, Psmd9, Pstpip2, Ptar1, Ptbp2, Ptcd1, Ptcd3, Ptger3, Ptgs1, Ptgs2,
Ptp4a2, Ptpn18, Ptprb, Ptprc, Ptprq, Ptrh2, Pttg1ip2, Ptx3, Ptx4, Pum2, Pxdn, Pxt1, Pygb, Pygo2, Pzp2, Qars1, Qng1, Qrfpr, Qrsl1, Qtrt1, Rab29, Rab33b, Rab36, Rab39b, Rab3gap1,
Rad21l, Rad51ap2, Rad54b, Radx, Raet1e, Rag2, Rai2, Ramac, Rapgef4, Rars2, Rassf9, Raver2, Rb1cc1, Rbbp5, Rbm19, Rbm33, Rbm7, Rbm8a, Rbmxl1, RBMY1D, Rcan2, Rcbtb1, Rccd1, Rd3l, Rdh12,
Rdh14, Rdh16, Rdx, Redic1, REG1A, REG1B, Reg4, Rergl, Rfesd, Rfk, RFPL4AL1, Rfx8, RGL4, Rgs10, Rgs17, Rgs18, Rgs20, Rgs21, Rhag, Rhbdd1, Rhbdf2, Rimoc1, Rint1, Riok3, Riox2,
Ripk1, Ripk2, Rln1, Rmdn1, Rmdn2, Rmnd1, Rnase1, Rnase9, Rnaseh1, RNF103-CHMP3, RNF113A, Rnf115, Rnf19a, Rnf20, Rnf212b, Rnf213, Rnf222, Rnf34, Rnf43, Rnf7, Rnf8, Rnpc3, Ro60, Robo1, Rp9,
Rpap2, Rpl15, Rpl19, Rpl22l1, Rpl27, Rpl36, Rpl36al, Rpl4, Rpl6, Rplp1, Rplp2, Rps13, Rps23, Rps6ka3, Rps6ka6, Rps9, Rptor, Rrh, Rsbn1, Rsbn1l, Rskr, Rsph4a, Rtkn2, Rtl3, Rttn,
Rubcn, Rufy1, Runx2, Rwdd3, Rxfp1, S100a9, Sacm1l, Sall2, Samd15, Samd9l, Samsn1, Sap18, Saraf, Saxo6, Sbds, Scara5, Cd36, Scfd1, Scg2, Scgb3a2, Schip1, Sclt1, Scly, Scml2, Scn2a,
Scn3a, Scoc, Scpppq1, Scrg1, Sdc2, Sdhaf3, Sec16b, Sec62, Sel1l2, Selenom, Selenop, Selenos, Sema3a, Sema6d, Senp1, Senp2, Senp6, Serpina1f, SERPINA3, Serpina5, Serpina9, SERPINB1, Serpinb10, Serpinb13, Serpinb2,
SERPINB3, Serpinb6a, Serpinb8, Serpinb9, Serpind1, Serpini2, Sertm2, Sesn3, Setdb2, SETSIP, Setx, Sf3b3, Sf3b5, Sfmbt1, Sfpq, Sft2d1, Sfta2, SFTPA2, Sgcb, Sgf29, Sgk3, Sgo1, SGO2, Sgpp2, Sh3bgrl,
Sh3d19, Shoc1, Shprh, Siah3, Sil1, Simc1, Sin3b, Siral2, Sirpb1a, Sirt4, Skap2, Slc10a2, Slc13a2, Slc14a2, Slc15a5, Slc16a4, Slc1a3, Slc20a2, Slc22a6, SLC22A9, Slc25a14, Slc25a15, Gda, Slc25a18, Slc25a19,
Slc25a23, Slc25a26, Slc25a31, Slc25a38, Slc25a43, Slc26a6, Slc26a7, Slc29a2, Slc30a9, Slc31a2, Slc35f1, Slc35f6, Slc35g1, SLC35G5, Slc36a1, Slc38a1, Slc38a2, Slc39a10, Slc39a12, Slc39a8, Slc43a3, Slc44a1, Slc46a3, Slc4a10, Slc4a1ap,
Slc51b, Slc5a12, Slc5a2, Slc66a2, Slc6a19, Slc6a20b, Slc7a13, Slc7a4, Slc9c1, SLCO1A2, SLCO1B1, Slco1c1, Slco2b1, SLCO6A1, SLFN11, SLFN12L, Slitrk5, Slitrk6, Slpi, SLX1A, Smarcad1, Smg5, Smg6, SMIM10L2B, Smim10l3,
Smim18, Smim23, Smim26, Smim8, Smim9, Smox, Smpd4, Smpx, Smyd4, Smyd5, Snai2, Snap23, Snd1, Snrnp35, Snrpb2, Snrpd2, Snrpn, Snx13, Snx15, Snx2, Socs6, Sod2, Sorbs2, Sp4, Spag5,
Spam1, Spart, Spata1, Spata13, Spata16, Spata17, SPATA31F1, Spata31h1, Spata4, Spata46, Spata9, Spats2, Spem2, Spg21, Spg7, Spice1, SPIN2B, Spink14, Spink5, Spink6, Spink7, Spink8, SPINK9, Spint4, Spmip8,
Spop, Spry1, Spta1, Sptbn2, Sptlc3, Sqor, Srcap, Srek1ip1, Srfbp1, Srp54a, Srprb, Srr, Ssb, Ssbp2, Ssc4d, SSX4B, ST20-MTHFS, Stab2, Stam2, Stap1, Stard7, Stk25, Stk32a, Stmn2, STON1-GTF2A1L,
Strc, Strit1, Stx19, Stx8, Stxbp2, Styx, Styxl1, Suclg1, Sulf1, Sult1e1, Sult2a1, Sult6b1, Supv3l1, Svs3a, Swsap1, Sycp3, Syde2, Syf2, Synpo2, Syp, Syt2, Sytl5, Syvn1, Taar5, TAAR8,
Tac2, Tac4, Taco1, Taf15, Taf1b, TAF1L, Taf2, Taf5, Taf6, Taf7, Taf7l, Tagap, Tal1, Tank, Tarm1, TAS2R10, TAS2R13, Tas2r139, TAS2R14, Tas2r142-ps5, Tas2r146-ps1, TAS2R3, TAS2R4, Tasl, Tatdn3,
Tbc1d1, Tbc1d19, Tbc1d20, Tbc1d21, Tceal6, Tceal9, Tcerg1, Tcf7l2, Tchh, Tchhl1, TCL1B, TCP10L, Tcp11l2, Tdp1, Tecr, Tecrl, Tectb, Tefm, Polk, Tent5d, Tesk2, Tet1, Tex13d, Tex15, Tex46,
Tex47, Tfap2b, Tfap2d, Tfeb, Tfec, Tfpi2, Tgfbrap1, TGIF2LY, Tgm5, Tgm6, Thap11, Thbs2, Themis, Thoc2, Thsd1, Tigd4, Timd4, Timeless, Timm10, Tinag, Tktl2, Tlcd4, Tlk2, Tlr7, Tlr8,
Tm2d1, Tm4sf19, Tmco1, Tmed2, Tmed7, Tmed9, Tmeff2, Tmem100, Tmem106b, Tmem115, Tmem116, Tmem123, Tmem126b, Tmem131, Tmem169, Tmem17, Tmem182, TMEM191B, Tmem214, Tmem217, Tmem223, Tmem230, Tmem242, Tmem243, Tmem26,
Tmem266, Tmem33, Tmem35b, Tmem38b, Tmem45a, Tmem50a, Tmem62, Tmem68, Tmem69, Tmem71, Tmem79, Tmigd3, Tmprss11a, Tmprss11d, Tmprss11e, Tmprss11f, Tmprss12, Tmprss15, Tmprss4, Tmprss7, Tmt1a, Tmx3, TNFRSF10D, Tnfrsf17, Tnfrsf18,
Tnfsf18, Tnfsf8, Tnpo2, Top3b, Tor1b, Tox4, TP63, Tph1, Tpp2, Tpst2, Tpte, Traf6, Traf7, Trappc3l, Trat1, Trdn, Trhr, Trim26, Trim43b, Trim5, Trim52, Trim55, TRIM6-TRIM34, Trim8, Triml2,
Trit1, Trnt1, Trp53rkb, Tsc22d2, Tsc22d4, Tshb, Tshr, Tshz1, Tspoap1, Tspyl1, Tsr2, Tssk3, Ttc19, Ttc23, Ttf1, Ttll13, Ttll3, Ttr, Tubb3, Tubb4a, Tulp4, Twf2, Twnk, Txlnb, Txn2,
Txndc2, Txndc8, Txndc9, Txnl4a, Tyk2, Tysnd1, Tyw1, Tyw2, Uba1, Ubap1, Ubap1l, Ubash3b, Ube2a, Ube2s, Ube2z, Ube3c, Ubl4a, Ubl7, Ubqln2, Ubr3, Ubxn2b, Uchl1, Uchl3, Uchl5, Ucn3,
UGT1A3, Ugt1a7c, Ugt2a1, Ugt2a2, Ugt2a3, Ugt3a2, Unc93a, Upb1, Upk1b, Upk3bl, Usp13, Usp32, Usp45, Usp46, Usp51, Usp8, Utp11, UTP14C, Utp20, Uts2, Uts2b, Uxt, Vapb, Vegfd, Vgll1,
Vgll3, Virma, Vma21, VN1R4, VN1R5, Vpreb1a, Vps13b, Vps37c, Vps39, Vps41, Vps50, Vps72, Vsig1, Vwa3b, Vwa5a, Vwc2l, Vxn, Wac, Wars2, WASHC2C, Washc5, Wdr11, Wdr12, Wdr17, Wdr19,
Wdr20, Wdr31, Wdr35, Wdr41, Wdr45, Wdr48, Wdr49, Wdr5b, Wdr64, Wdr76, Wdr82, Wee2, Wipi2, Wnk3, Wrap73, Wwox, Xcl1, Xcr1, Xirp2, Xk, Xkr9, Xrcc5, Xylb, Ybey, Yeats4,
Yipf7, Ykt6, Ylpm1, Ythdc1, Zbtb12, Zbtb33, Zc2hc1c, Zc3h13, Zcrb1, Zdhhc18, Zdhhc21, Zfhx3, Zfhx4, Zfp207, Zfp212, Zfp239, Zfp281, Zfp426, Zfp445, Zfp46, Zfp474, Zfp608, Zfp618, Zfp638, Zfp639,
Zfp711, Zfp750, Zfp775, Zfp827, Zfyve27, Zg16, Zkscan4, Zkscan7, Zkscan8, Zmat2, Zmat5, Zmpste24, ZNF121, ZNF213, ZNF226, ZNF233, ZNF266, ZNF274, ZNF280B, ZNF34, ZNF383, ZNF395, ZNF397, ZNF429, ZNF449,
ZNF510, ZNF561, ZNF582, ZNF605, ZNF606, ZNF623, ZNF665, ZNF713, ZNF724, ZNF780A, ZNF791, ZNF845, ZNF892, ZNG1F, Znhit2, Zranb1, Zscan12, Zswim1, Zswim2, Zswim7, Zwilch, Zyg11a
